Organism: Macaca mulatta
Source: Gene Ontology annotations
Aspect: molecular function
Evidence codes: IBA biological aspect of ancestor; IEA electronic annotation

Genes annotated directly (1):
- BEND3 (BEN domain containing 3): enables, IBA; IEA

Genes annotated directly: enables, IEA (4):
- ALKBH2 (alkB homolog 2, alpha-ketoglutarate dependent dioxygenase)
- BNC1 (basonuclin zinc finger protein 1)
- DHX33 (DEAH-box helicase 33)
- MACROH2A1 (macroH2A.1 histone)

Further genes annotated to more specific terms (3):
- MAF1 (MAF1 negative regulator of RNA polymerase III)
- GTF3C2 (general transcription factor IIIC subunit 2)
- MTOR (mechanistic target of rapamycin kinase)

GO term: rDNA binding
Binding to a DNA sequence encoding a ribosomal RNA.
Identifier: GO:0000182
Synonyms: ribosomal DNA binding
Parent terms: is a sequence-specific double-stranded DNA binding
Child terms with annotated genes: 5S rDNA binding (3)
